Inflammation
Homo sapiens, Harmonizome dataset dbGAP Gene-Trait Associations

Set type: trait
Association: gene-trait associations curated from genetic association studies
Measurement: genetic association by data aggregation from genome-wide association and other genetic association studies

Genes (27):
- HNF1A (HNF1 homeobox A)
- CYP4F8 (cytochrome P450 family 4 subfamily F member 8)
- IL2RA (interleukin 2 receptor subunit alpha)
- OASL (2'-5'-oligoadenylate synthetase like)
- APBB1IP (amyloid beta precursor protein binding family B member 1 interacting protein)
- COMMD10 (COMM domain containing 10)
- EHBP1 (EH domain binding protein 1)
- CAMKK2 (calcium/calmodulin dependent protein kinase kinase 2)
- DPP10 (dipeptidyl peptidase like 10)
- CSMD1 (CUB and Sushi multiple domains 1)
- SRPRB (SRP receptor subunit beta)
- PTPRG (protein tyrosine phosphatase receptor type G)
- TJP3 (tight junction protein 3)
- APBA3 (amyloid beta precursor protein binding family A member 3)
- SLC26A4 (solute carrier family 26 member 4)
- CBL (Cbl proto-oncogene)
- TFR2 (transferrin receptor 2)
- NOL8 (nucleolar protein 8)
- OSMR (oncostatin M receptor)
- SYT6 (synaptotagmin 6)
- WDPCP (WD repeat containing planar cell polarity effector)
- PSAT1 (phosphoserine aminotransferase 1)
- IARS1 (isoleucyl-tRNA synthetase 1)
- TOMM40 (translocase of outer mitochondrial membrane 40)
- ECM2 (extracellular matrix protein 2)
- CENPP (centromere protein P)
- TM9SF3 (transmembrane 9 superfamily member 3)
